Transcription factor: ZNF217 (zinc finger protein 217)
Species: Homo sapiens
Database: ChEA3 tissue library, prostate
Content: genes co-expressed with the factor in samples of this tissue

Co-expressed genes (300):
USP54, AFF4, KDM6A, ATOSA, ARRDC3, TJP1, RABGAP1, TP53INP1, BCOR, RYBP, SERINC5, KIDINS220, ZBTB21, PPP1R10, ITPRID2, CYP2F2P, PRKD1, ATP7A, TBC1D9, XRN1, ZNF75D, KIAA0232, APLP1, CYP2C9, SECISBP2L,
CBX4, SPIN3, MYO5C, SYNRG, PRR14L, SS18L1, PHF12, DENND11, AL354822.1, SHTN1, FOXO3, OGA, MTND4P20, SCAF8, BDP1, RP11-497H16.5, NLGN4X, BCL6, LATS1, TTC3P1, CYP2C19, CPEB4, FNIP1, RLIM, KIF3B,
ACADSB, DMXL2, GABRB3, KMT2C, SESN3, NCOA1, JMY, DENND4C, SEC23IP, ZNF41, LMTK2, DUSP16, BP-2171C21.6, TANC1, NCOA6, SLC9A7, NSD1, PBRM1, ANKHD1-EIF4EBP3, SPG11, MAP3K13, CYP2C18, EXPH5, TLE3, HIVEP1,
ADNP, RMND5A, KDM7A, WASF3, ANKRD24, LNX2, OCLN, SETD5, ADAM10, ZDHHC9, ZFP28, ZNF84, ZNF518B, RANBP2, LMX1B, SAR1B, RAPGEF2, KIF5B, TET3, ARMCX5, BRAF, CLN8, IFT88, VPS13A, ZNF134,
SLC43A2, AVL9, PITPNA, UBE3A, MIA3, C9orf72, ARID2, TDRP, KIAA1958, TPPP, STXBP5, TMEM59L, DDX6, EP300, KIF1B, KDM4C, TNKS, TTC21B, CIPC, ANK3, UBXN2B, WDR7, KDM6B, ZNF776, TBL1XR1,
NEK4, AP1G1, PIK3CB, KIF1A, DIP2B, STX3, RP11-32B5.1, CDK12, HIPK2, VPS37A, SLC30A4, GSE1, PLPPR2, PPFIA2, TBX3, GRB10, SYNJ1, TC2N, CELF1, CTNND1, EDA, FOXA1, TP53TG3, BLTP3B, LARP4B,
VCX, RABEP1, CYB5D1, RALGAPB, RALGAPA1, ZNF606, ARFGEF1, NR1D2, KDM3B, ZNF528, AC136352.3, TCP11L2, KRABD2, STEAP2, GTF2A1, MACROH2A1, ARMCX3, MAPK1IP1L, PAK2, TNKS2, GSK3B, CDC37L1, ZNF81, NFAT5, CHD6,
UBN2, CDH1, PIK3C2A, PLEKHB1, TMTC2, GOLGB1, PPP3CA, SREBF1, TEX2, EPM2AIP1, ST3GAL1, MPZL3, FAM199X, KAT6A, RAB3A, ZNF782, CCNH, ARHGAP6, PRR36, MYO6, TTLL6, SHROOM3, FNIP2, ANKRD36C, NALF2,
MED13, PCLO, FAN1, SHOC2, ATG2B, PARP4, ARL5B, TTC19, YAP1P1, HTR2C, ZNF780B, ZBED4, ARFGEF3, PIK3R3, SPIDR, ZNF721, PLPP6, ZNF507, ENTREP2, YTHDC2, ZNF467, HIVEP2, PDE10A, MYH10, LIMCH1,
BMPR2, RP11-71B7.1, ZFYVE16, CH17-64J14.4, RAPGEF6, OGT, PRUNE2, FAM120C, BICRAL, GUSBP2, ETFDH, MID2, SIN3A, CSAG3, ZNF510, HUWE1, AFF1, WDFY3, RELCH, ZNF708, HDHD2, FGFRL1, FOLH1, ADCY1, AQR,
DCTN4, GCNT1P1, NBEAL1, MIDN, ZNF682, KIAA1671, EEPD1, CLCN3, LRBA, LRRC4, SOWAHB, AC006116.13, ATP8B1, PTGR2, PDS5B, ARHGAP32, RP11-361F15.5, CCDC186, SEPTIN3, ZXDA, PLCB4, RASEF, HELZ, USP47, LCOR,
RANBP10, KDM5B, RCN2, VMP1, MYRIP, IGF2R, ZNF780A, FAM13B, RP11-1109M24.15, EHF, RC3H2, ENTPD4, ATRX, SLC11A2, PRMT9, GTF2H2, HOMER1, ZNF658B, ATP11B, JADE3, MAFB, CNST, ZNF236, CCNI, ARHGEF12
